Pathway: Catecholamine Biosynthesis
Species: Rattus norvegicus
Database: SMPDB, Enrichment Map gene sets
Identifier: SMP0000012
Note: members projected from human orthologs

Genes (2):
Ddc, Th
